# Apo A-I deficiency

Organism: Homo sapiens
Source: Enrichr library Rare Diseases AutoRIF Gene Lists
Set type: genes associated with a disease
Resource: https://amp.pharm.mssm.edu/geneshot/

Genes (261):
CETP, PLIN2, ABCA8, LPA, IL1B, PLTP, MMP9, CLU, MLX, NR2F2, NFKBIA, INSR, NR1H2, PPT1, KY, CPT1A, SERPINE2, PGC, IHH, SERPINA1, MMP8, EGF, PRL, APOH, TPM3,
ANGPTL4, MPO, PPARGC1A, TNFRSF11A, IL10, HNF1A, NR1I3, MSC, TF, MTHFR, SPR, BMAL1, NFATC2, SREBF2, NR1H3, CBS, PER3, NOS2, ITGAM, CCR7, LDLR, F2, ADRB2, CCL2, DTNB,
SST, CTSD, RAB8A, USP2, MMP2, PEMT, IL1RN, HBA1, ABCA7, LCAT, APOL1, SAR1B, TRPM2, STARD3, CDK18, NRP1, POMC, CPA3, STAT3, ABCC4, HP, APOE, HNF4A, IL15, EBP,
STAR, TUBB2A, EGR1, CYP19A1, CCL5, SAR1A, SCARB1, PAH, CASP3, FOS, CSF3R, CREB3L3, RARA, MAL, SCD, TTPA, NRIP1, FAS, TYR, CFB, PTGS2, CXCR4, EGR3, PLXND1, APOF,
PCOLCE2, LOX, GAL, RARS1, COL5A3, ITCH, ANGPTL3, AMN, CUBN, CR1, FLT3, PALM, SARAF, PGD, APOA1, FER, CTNS, CCR2, CAD, BRCA1, OSBP, EGR2, TTR, SAA1, ADORA1,
SERPING1, APOB, ADA, LIPG, BCL2, CLDN1, GAPDH, APOA4, IL6, FABP4, TLR2, DIO1, CD4, FABP5, ICAM1, CD48, CYP7A1, BORA, REN, CX3CL1, MTOR, CAV1, DDIT3, EEPD1, ABCA1,
CCL4, ABCG1, TRAF2, CCL22, IRAK2, DYRK1A, NOX4, ANG, SELE, OSBPL8, SLC37A4, APOM, APOA2, MMP13, TLR4, NPC1, NOTO, GALT, CAST, FOXA2, EGFR, LIF, ABCB11, PTH, WWOX,
FASN, SMPD1, ABCA4, PON1, KLF14, FES, POLI, LPL, ARG1, BGN, APOC2, CD40, NOS3, CD68, RORA, TG, PLA2G1B, MSR1, CXCL1, FH, SAA2, ANXA2, FOXP3, APOD, ACE,
CRP, RUNX2, JAK2, PDLIM7, ABCG8, AOC3, DR1, ABCG4, TNFSF11, PGP, ACAT1, SREBF1, AKT1, PIM1, IGFBP3, CYP8B1, ACOX1, THRSP, TNF, LIPC, PNLIP, OLR1, KDR, CD36, TNFSF15,
EIF4EBP1, CCL3, ABCB1, APOC3, FABP7, PCSK9, FLT4, FGF2, CYP11A1, ARC, AAAS, VEGFA, COL1A1, INS, SRY, CA1, SQLE, LIPA, C3, RELA, S100A4, ELOVL3, CROT, CA2, APP,
LIPH, PTX3, IGF2, PLAT, ABCG5, HPR, CD14, IRAK1, HLCS, CXCL12, SLC2A1
